microRNA set: UUUCAGU
Species: Homo sapiens
Database: miEAA, miRBase Seed family mature

microRNAs (3):
hsa-miR-30a-3p, hsa-miR-30d-3p, hsa-miR-30e-3p
